Organism: Homo sapiens
Source: Probes & Drugs

Targets (5):
- CA1 (carbonic anhydrase 1): biochemical pActivity 5.62
- CA2 (carbonic anhydrase 2): biochemical pActivity 6.04
- CA4 (carbonic anhydrase 4): biochemical pActivity 5.08
- CA5A (carbonic anhydrase 5A): biochemical pActivity 4.5
- CA5B (carbonic anhydrase 5B): biochemical pActivity 5.54

Compound: PD186846
